# TAL1 (TAL bHLH transcription factor 1, erythroid differentiation factor)

Organism: Homo sapiens
Source: ChEA3 tissue library, liver
Content: genes co-expressed with the factor in samples of this tissue

Co-expressed genes (300):
GYPE ADD2 FECH SPTB RFESD ICAM4 KEL KLF1 XK EPB41 GYPA SLC4A1 GYPB CPOX ERMAP NFE2 ABCB10 DNAJC6 ALAS2 GYPC SLC25A37 RHAG PIP5K1B SPTA1 UBAC1
HBG2 CD36 ANK1 HMGB2 USP15 EPB42 LYL1 SPATA9 MYL4 KCNH2 SOFU1 YOD1 UROS BMP2K ANKLE1 GATA1 CENPE SLC25A21 H2BC9 RHCE TRAK2 NCAPG MOB1B BTRC CDC27
HBBP1 AMMECR1 AC073850.6 H1-2 KIF15 PPOX HBA1 HK1 EIF5AP2 RP13-228J13.6 TANGO2 H1-5 MFSD2B OSBP2 LMO2 LBR ERFE TFRC HEMGN ITGA4 TENT5C H2BC12 GMPR H2BC14 C11orf21
POLQ MPP1 FAM117A FBXO5 H1-3 ASIC4 UROD PLK4 E2F2 NBAS VRK1 AC005730.2 H2BC27P KNL1 KCTD9P1 H1-4 CA8 DPY19L2P1 GAB3 ZGRF1 DLGAP5 CENPU KIF18A ARHGAP19 MFHAS1
TMPO USP32 TAFA2 NUSAP1 SPN LDB1 TRIM59 AC005477.1 H2AC21 ARL4A IL40 LXN GCSAML ARMC8 BTK MINPP1 C21orf58 SPMAP2L GBGT1 USP24 H4C14 JARID2 ZNF451 AC004381.6 CCNA2
PRDX2 CLCN3 KBTBD8 BRCA2 CTC-756D1.1 HJURP PARPBP TAF4B OR2W3 HMMR RNF144A PRG2 ASPM KREMEN1 CCP110 H2AC7 FHDC1 H3C12 SIGLEC6 SYCP2L RBL1 TSPAN32 BLM RP11-381E24.4 H2AC13
GAPVD1 PIM1 KIAA1586 MARCHF3 H2AC18 RP11-549L6.2 ESCO2 CLCN4 GTPBP2 ORC1 KIF11 IL9R MCM10 DCP2 HBA2 PHOSPHO1 ABCC5 KIF20B NRSN1 ZNF273 HMGB1P30 H2BC5 MIS18BP1 GAB1 CRYBA4
RSL24D1P8 H4C5 H4C6 CFAP77 ST8SIA6 CR1L KATNBL1P3 QTRT1P1 H2AC15 KIF5A H3C7 MIGA2 NTRK1 DCUN1D1 CSNK1G2P1 RP13-228J13.8 HPGDS H2AC20 KIT PRG3 H2BC17 RP11-20B24.3 SACK1A SNRPGP18 CENPF
SEPTIN14P12 BLVRB ZNF175 RAPGEF2 ANKRD61 TFDP1 DCLRE1B CNRIP1 PHF6 GFI1B RP11-107K17.2 GLRX5 RP11-575G13.2 SMC2 H3C11 H3C2 H4C11 PPIP5K2 ABCC4 H2BC10 H2BC26 KIF14 H2BC3 SEC22C H3C4
SHISA7 NUF2 WDHD1 NARF H2BC15 CCDC144CP CIP2A HMGB3P27 GAD1 EPOR DMTN MARCHF8 RP11-506H20.2 KIF24 E2F8 SP4 GPCPD1 RRM2 NDC80 CKAP2 DNAJC9 CCNF OPA1 IFNK RPSAP13
HLTF STK11 MAS1LP1 XPO7 ATP6V0A2 VCF1 RP11-474L11.5 DPY19L2 ATP11B RUMY4 TTK BTNL10P RP11-430C7.2 SMIM1 SLC38A5 H3C3 H2BC8 JAK2 ANKRD18B TRIM67 AGPAT5 DPRXP1 AC007919.19 SMC4 SPECC1
DBF4 MMS22L GPR52 WSCD2 MKI67 HTRA2 RP11-366I13.3 WRN NSD2 SPC24 RUNDC3A RP11-432B6.1 RP11-381E24.1 ZNF850 CERKL RP11-673E1.3 GCM2 ZNF8-ERVK3-1 MORC3 CENPI DCAF12 NEIL3 ST3GAL2 BNIP3L FANCB
